Disease: gastroschisis
Species: Caenorhabditis elegans
Database: Alliance of Genome Resources disease annotations
Description: A congenital defect with major fissure in the ABDOMINAL WALL lateral to, but not at, the UMBILICUS. This results in the extrusion of VISCERA. Unlike OMPHALOCELE, herniated structures in gastroschisis are not covered by a sac or PERITONEUM.
Identifier: DOID:11044
Synonyms: congenital fissure of the abdominal cavity; gastroschises
Parent terms: is a physical disorder; is a Abdominal Hernia; is a Musculoskeletal Abnormalities
Evidence codes: IEA electronic annotation

Associated genes (6):
- ver-1 (Protein ver-1): marker via orthology, IEA based on Kit (Rno)
- ver-3 (Tyrosine-protein kinase receptor ver-3): marker via orthology, IEA based on Kit (Rno)
- add-2 (Adducin-related protein 2;Class II aldolase/adducin N-terminal domain-containing protein): implicated via orthology, IEA based on ADD1 (Hsa)
- ver-4 (Tyrosine-protein kinase receptor ver-4): marker via orthology, IEA based on Kit (Rno)
- daf-2 (Insulin-like receptor subunit beta;Protein kinase domain-containing protein;receptor protein-tyrosine kinase): marker via orthology, IEA based on Igf1r (Rno)
- add-1 (Adducin-related protein 1;Class II aldolase/adducin N-terminal domain-containing protein): implicated via orthology, IEA based on ADD1 (Hsa)
